heterotrimeric G-protein complex
Macaca mulatta, Gene Ontology annotations

Any of a family of heterotrimeric GTP-binding and hydrolyzing proteins; they belong to a superfamily of GTPases that includes monomeric proteins such as EF-Tu and RAS. Heterotrimeric G-proteins consist of three subunits; the alpha subunit contains the guanine nucleotide binding site and possesses GTPase activity; the beta and gamma subunits are tightly associated and function as a beta-gamma heterodimer; extrinsic plasma membrane proteins (cytoplasmic face) that function as a complex to transduce signals from G protein-coupled receptors to an effector protein.

Identifier: GO:0005834
Parent terms: is a plasma membrane protein complex; is a GTPase complex; part of extrinsic component of cytoplasmic side of plasma membrane
Aspect: cellular component
Evidence codes: IBA biological aspect of ancestor; IEA electronic annotation

Genes annotated directly (2):
- GNB2 (G protein subunit beta 2): part of, IBA
- GNB5 (G protein subunit beta 5): part of, IBA

Genes annotated directly: part of, IEA; IBA (8):
GNA12, GNA14, GNA15, GNAI1, GNAI2, GNAL, GNAQ, GNG7

Genes annotated directly: part of, IBA; IEA (19):
- GNA11 (G protein subunit alpha 11)
- GNAI3 (G protein subunit alpha i3)
- GNAO1 (G protein subunit alpha o1)
- GNAT1 (G protein subunit alpha transducin 1)
- GNAT2 (G protein subunit alpha transducin 2)
- GNAT3 (G protein subunit alpha transducin 3)
- GNAZ (G protein subunit alpha z)
- GNB1 (G protein subunit beta 1)
- GNB3 (G protein subunit beta 3)
- GNB4 (G protein subunit beta 4)
- GNG11 (G protein subunit gamma 11)
- GNG12 (G protein subunit gamma 12)
- GNG13 (G protein subunit gamma 13)
- GNG2 (G protein subunit gamma 2)
- GNG3 (G protein subunit gamma 3)
- GNG4 (G protein subunit gamma 4)
- GNG5 (G protein subunit gamma 5)
- GNGT1 (G protein subunit gamma transducin 1)
- LOC694289

Genes annotated directly: part of, IEA (6):
- DACT3 (dishevelled binding antagonist of beta catenin 3)
- DNAJC25 (DnaJ heat shock protein family (Hsp40) member C25)
- GNA13 (G protein subunit alpha 13)
- GNG10 (G protein subunit gamma 10)
- GNGT2 (G protein subunit gamma transducin 2)
- GPR88 (G protein-coupled receptor 88)
